Disease: MHC CLASS II DEFICIENCY 1
Species: Homo sapiens
Database: Rat Genome Database disease ontology annotations
Description: A rare autosomal recessive primary immunodeficiency characterized by the loss of expression of MHC class II antigens (HLA-DR, HLA-DQ, and HLA-DP) on antigen-presenting cells (APCs) resulting from mutations in regulatory genes required for proper transcription of the MHC class II genes. Caused by homozygous or compound heterozygous mutation in the CIITA gene on chromosome 16p13.
Identifier: DOID:9009158
Synonyms: bare lymphocyte syndrome 2; Bare lymphocyte syndrome type 2; Bare Lymphocyte Syndrome Type 2, Complementation Group A; bare lymphocyte syndrome type II; bare lymphocyte syndrome type II, complementation group A; BLSII
Parent terms: is a MHC class II deficiency
Evidence codes: EXP inferred from experiment; IAGP association of genotype and phenotype

Genes annotated directly (6):
- ALDH4A1 (aldehyde dehydrogenase 4 family member A1): IAGP from ClinVar PMID:25741868
- CIITA (class II major histocompatibility complex transactivator): EXP from CTD; IAGP from ClinVar; IAGP from OMIM; 8 more
- PIBF1 (progesterone immunomodulatory binding factor 1): IAGP from ClinVar PMID:25741868
- RFX5 (regulatory factor X5): IAGP from ClinVar PMID:10079298; IAGP from ClinVar PMID:12368908; IAGP from ClinVar PMID:24033266; 2 more
- RFXANK (regulatory factor X associated ankyrin containing protein): IAGP from ClinVar PMID:25741868
- RFXAP (regulatory factor X associated protein): IAGP from ClinVar PMID:22390233; IAGP from ClinVar PMID:25741868; IAGP from ClinVar PMID:28492532
